Organism: Homo sapiens
Source: Enrichr library lncHUB lncRNA Co-Expression
Set type: genes whose expression correlates most with the named gene across public RNA-seq samples
Resource: https://amp.pharm.mssm.edu/lnchub/

Genes (100):
SOAT1, ADAM12, NSMF, MC2R, LAMC3, SPMIP5, MAFB, AGRP, TWIST1, HSPD1, PCP4, ERG28, PDE2A, P4HA3, DHCR7, KCNA4, PCOLCE, MVD, HMGCS1, FAM114A1, DLK1, GML, CYP51A1, ACAT2, ADGRD1,
CCN4, MSMO1, CYB5B, GPX8, HMGCR, RXFP3, NDN, MAMSTR, RUNDC3B, KLHDC8B, POR, PRKACA, ERVMER34-1, STARD4, SEMA6B, ZNF280A, LDLR, STAR, FDX1, PLBD2, ASB17, SERPINA5, FDXR, TBX3, SIGLEC11,
CIMIP2B, LONP1, SQLE, SH3BP5, HSDL1, FDPS, EML6, CYP17A1, SMIM10L2A, NPTX2, ANO4, ALKAL2, PTS, SHOC1, LRRD1, TAFA4, CCN3, ASH2L, MAGEL2, NFATC4, MVK, CIB4, INHA, MANSC4, LSS,
LRRC17, GRAMD1B, CYP11B2, CYP11B1, MOB4, CYP21A2, FLYWCH2, QPCT, PELO, SCARB1, ZNF521, MORC1, FUT1, KCNK3, OR6C3, TMEM266, ZDHHC19, P3H1, CLRN1, ASB4, C2CD2, CYP11A1, NR5A1, TMEM52, AKR1B1

Gene list: LYPLAL1-AS1
